# Metopic depression

Organism: Homo sapiens
Source: Human Phenotype Ontology gene annotations

Linear vertical groove in the midline of the forehead, extending from hairline to glabella.

Genes with this phenotype in their diseases (1):
- FGFR2 (fibroblast growth factor receptor 2): FGFR2-related bent bone dysplasia (ORPHA:313855, very frequent)

Identifier: HP:0011223
Synonyms: Depression of frontal cranial suture; Depression of metopic cranial suture; Frontal suture depression
Parent terms: is a Abnormality of the metopic suture
